Organism: Drosophila melanogaster
Source: FlyBase phenotype annotations (phenotypic class, or the anatomical structure affected)

Genes whose perturbation gives this phenotype (2):
- polo (polo): polo<1> (female) PMID:10954431
- Syx13 (Syntaxin 13): Syx13<ff16> (male) PMID:11732848

Phenotype: meiotic metaphase II
